Organism: Candida albicans SC5314
Source: Gene Ontology annotations
Aspect: biological process
Evidence codes: IEA electronic annotation

Genes annotated directly (1):
- ADE4 (amidophosphoribosyltransferase): acts upstream of or within, IEA

Further genes annotated to more specific terms (8):
AAH1 ADE1 ADE2 ADE5,7 ADE8 APT1 BAS1 GRF10

GO term: adenine metabolic process
The chemical reactions and pathways involving adenine, 6-aminopurine, one of the five main bases found in nucleic acids and a component of numerous important derivatives of its corresponding ribonucleoside, adenosine.
Identifier: GO:0046083
Synonyms: adenine metabolism
Parent terms: is a purine nucleobase metabolic process
Child terms with annotated genes: adenine catabolic process (1); adenine biosynthetic process (7)
